Disease: coronary aneurysm
Species: Rattus norvegicus
Database: Alliance of Genome Resources disease annotations
Description: Abnormal balloon- or sac-like dilatation in the wall of CORONARY VESSELS. Most coronary aneurysms are due to CORONARY ATHEROSCLEROSIS, and the rest are due to inflammatory diseases, such as KAWASAKI DISEASE.
Identifier: DOID:3362
Synonyms: Aneurysmal lesion of coronary artery; aneurysm of coronary vessels; arteriovenous aneurysm of coronary vessels; Coronary Aneurysms
Parent terms: is a Coronary Disease; is a heart aneurysm
Evidence codes: IEA electronic annotation

Associated genes (2):
- Adipoq (adiponectin, C1Q and collagen domain containing): marker via orthology, IEA based on ADIPOQ (Hsa)
- Mmp12 (matrix metallopeptidase 12): implicated via orthology, IEA based on MMP12 (Hsa)
